# regulation of double-strand break repair

Organism: Canis lupus familiaris
Source: Gene Ontology annotations
Aspect: biological process
Evidence codes: IBA biological aspect of ancestor; IEA electronic annotation

Any process that modulates the frequency, rate or extent of double-strand break repair.

Genes annotated directly (7):
- LOC100688177 (protein DEK-like): involved in, IBA; IEA
- LOC491791 (serine/threonine-protein phosphatase 4 regulatory subunit 3B-like): involved in, IBA
- PPP4R2 (protein phosphatase 4 regulatory subunit 2): involved in, IEA
- PPP4R3B (protein phosphatase 4 regulatory subunit 3B): involved in, IBA; IEA
- DEK (DEK proto-oncogene): involved in, IBA; IEA
- PPP4R3A (protein phosphatase 4 regulatory subunit 3A): involved in, IBA
- PPP4C (protein phosphatase 4 catalytic subunit): involved in, IEA

Further genes annotated to more specific terms (71):
OOEP, FBH1, SHLD2, ATM, EPC2, MORF4L2, PELI1, UBQLN4, SENP3, RIF1, ZCWPW1, BRD8, OTUB2, ZNF365, TWIST1, SMCHD1, RMI2, POLQ, LOC119868036, MAGEF1, KLHL15, HELB, MGMT, SLF2, RUVBL1,
TERF2IP, SIRT6, EP400, RNF169, PARP3, SHLD1, TP53BP1, PRMT1, RAD51, SPIRE2, ABL1, RAD50, RUVBL2, LOC119877539, MBTD1, SLF1, CGAS, CYREN, RTEL1, WRAP53, HDGFL2, KMT5C, RADX, FANCB, TEX15,
CREBBP, DMAP1, FOXM1, AUNIP, ING3, SKP2, PRKDC, OTUB1, SPIRE1, MAD2L2, FIGNL1, MRGBP, MRE11, PARP1, FIRRM, PLK1, PNKP, PARPBP, VPS72, DYRK1A, SETD2

Identifier: GO:2000779
Parent terms: is a regulation of DNA repair
Regulates: regulates double-strand break repair
Child terms with annotated genes: regulation of double-strand break repair via homologous recombination (51); negative regulation of double-strand break repair (28); positive regulation of double-strand break repair (43); regulation of double-strand break repair via nonhomologous end joining (12)
